DGIdb Drug Targets 2026
Organism: Homo sapiens
Source: Harmonizome
Sets of proteins targeted by drugs by data aggregation

## THIOPHANATE METHYL
Genes: ALDH1A1, HSD17B10, NFE2L2

## RS-100329
Genes: ADRA1D, ADRA1A, CYP2C9, CYP3A4

## PF-03814735
Genes: AURKA, AURKB

## SARCOLYSIN
Genes: CBX1, KDM4E, ALDH1A1, MAPT, EHMT2

## GNF-5837
Genes: NTRK3, NTRK2, NTRK1

## PREDNISOLONE HEMISUCCINATE
Genes: AR

## METHOXAMINE HYDROCHLORIDE
Genes: ADRA1B, ADRA1D, ADRA1A

## CAULIBUGULONE B
Genes: BLM, TP53, CYP3A4

## INCB-9471
Genes: CCR5

## TRICLABENDAZOLE
Genes: NPSR1, HSP90AA1, GLP1R, IDH1, MAPT, GMNN

## SIRT3 ACTIVATOR 5329973
Genes: SIRT3

## LY377604
Genes: ADRB3, ADRB1, ADRB2

## GNF-1331
Genes: PORCN

## 1-OLEOYL GLYCEROL
Genes: GPR119

## CEFONICID SODIUM
Genes: AR

## NORELGESTROMIN
Genes: PGR, ESR1, AR

## CHLOROTRIANISENE
Genes: ESR1, ESR2, NPSR1, RORC, AR

## TURBINATINE
Genes: ACHE

## CELL DIFFERENTIATING AGENT
Genes: IL2

## HIV VACCINE
Genes: IL7

## BI113823
Genes: BDKRB1

## TOCERANIB PHOSPHATE
Genes: PDGFRB, KIT, KDR

## TAMSULOSIN HYDROCHLORIDE
Genes: ADRA1A, ADRA1B, ADRA1D, CYP2D6, AR, CYP3A4

## MILBEMYCIN A4
Genes: AR

## PENTACHLORONITROBENZENE
Genes: NFE2L2, AR

## COVA322
Genes: IL17A, TNF

## INCB-38579
Genes: HRH2, HRH4, HRH3, HRH1

## SP600125
Genes: MAPK9, MAPK10, MAPK8, TP53

## CLENBUTEROL HYDROCHLORIDE
Genes: SLC5A7, ADRB2, CYP3A4

## MRE 3010F20
Genes: ADORA3

